interleukin-23 receptor complex
Canis lupus familiaris, Gene Ontology annotations

A protein complex that binds interleukin-23 and that consists of, at a minimum, a dimeric interleukin and its two receptor subunits as well as optional additional kinase subunits.

Identifier: GO:0072536
Synonyms: IL-23 receptor complex
Parent terms: is a plasma membrane signaling receptor complex
Aspect: cellular component
Evidence codes: IBA biological aspect of ancestor; IEA electronic annotation

Genes annotated directly (2):
- IL23R (interleukin 23 receptor): part of, IBA; IEA
- IL12RB1 (interleukin 12 receptor subunit beta 1): part of, IEA
